# SAAVL

Organism: Caenorhabditis elegans
Source: Alliance of Genome Resources curated wild-type expression

Ring interneuron, anteriorly projecting process that runs sublaterally

Genes expressed here (42):
- acc-1 (Acetylcholine-gated chloride channel subunit acc-1;Ligand-gated ion channel 50): (Nematoda Life Stage, in situ reporter) PMID:26705699
- acr-15 (Acetylcholine receptor subunit alpha-type acr-15): (Nematoda Life Stage, in situ reporter) PMID:17081982
- acr-2 (Acetylcholine receptor subunit beta-type acr-2): (Nematoda Life Stage, in situ reporter) PMID:33378642
- C15C8.4 (Alpha-2-macroglobulin RAP C-terminal domain-containing protein): (Nematoda Life Stage, in situ reporter) PMID:33378642
- ceh-100 (Homeobox domain-containing protein): (L4 larva Ce, expression assay) PMID:32814896
- ceh-18 (Homeobox protein ceh-18;POU domain protein): (L4 larva Ce, in situ reporter) PMID:32814896
- ceh-21 (Homeobox protein ceh-21): (L4 larva Ce, in situ reporter) PMID:32814896
- ceh-30 (Homeobox protein ceh-30): (L4 larva Ce, in situ reporter) PMID:32814896
- ceh-38 (Homeobox protein ceh-38;One cut domain family member): (L4 larva Ce, in situ reporter) PMID:32814896
- ceh-39 (Homeobox protein ceh-39): (L4 larva Ce, in situ reporter) PMID:32814896
- ceh-41 (Homeobox domain-containing protein): (L4 larva Ce, in situ reporter) PMID:32814896
- ceh-44 (Homeobox protein cut-like ceh-44): (L4 larva Ce, expression assay) PMID:32814896
- ceh-48 (One cut domain family member): (L4 larva Ce, in situ reporter) PMID:32814896
- ceh-58 (Homeobox domain-containing protein): (L4 larva Ce, expression assay) PMID:32814896
- ceh-74 (Homeobox domain-containing protein): (L4 larva Ce, in situ reporter) PMID:32814896
- ceh-82 (Homeobox domain-containing protein): (L4 larva Ce, in situ reporter) PMID:32814896
- ceh-88 (Homeobox domain-containing protein): (L4 larva Ce, in situ reporter) PMID:32814896
- ceh-89 (Homeodomain-only protein): (L4 larva Ce, expression assay) PMID:32814896
- ceh-9 (Homeobox protein ceh-9): (Nematoda Life Stage, in situ reporter) PMID:33378642; (L4 larva Ce, in situ reporter) PMID:32814896
- flp-12 (FMRF-Like Peptide): (Nematoda Life Stage, in situ reporter) PMID:15236235
- flp-7 (TPMQRSSMVRF-amide 2): (Nematoda Life Stage, in situ reporter) PMID:33378642; (Nematoda Life Stage, in situ reporter) PMID:15236235
- gcy-2 (pseudo): (Nematoda Life Stage, in situ reporter) PMID:33378642
- glr-4 (GLutamate Receptor family (AMPA)): (Nematoda Life Stage, in situ reporter) PMID:11222641; (Nematoda Life Stage, in situ reporter) PMID:33378642
- grk-2 (G protein-coupled receptor kinase 2): (Nematoda Life Stage, in situ reporter) PMID:28968387
- knl-1 (Outer kinetochore KNL1 complex subunit knl-1): (Nematoda Life Stage, expression assay) PMID:38656792
- lad-2 (Ig-like domain-containing protein;Neuroglian): (Nematoda Life Stage, in situ reporter) PMID:33378642; (Nematoda Life Stage, in situ reporter) PMID:18195110; 1 more
- lgc-52 (Ligand-gated ion channel 50): (Nematoda Life Stage, in situ reporter) PMID:34388373
- lim-4 (LIM/homeobox protein lim-4): (L4 larva Ce, in situ reporter) PMID:32814896; (Nematoda Life Stage, in situ reporter) PMID:10421632; 1 more
- lin-41 (Protein lin-41): (Nematoda Life Stage, expression assay) PMID:35622497
- ndc-80 (Kinetochore protein ndc-80): (Nematoda Life Stage, expression assay) PMID:38656792
- nlp-49 (Neuropeptide-Like Protein): (Nematoda Life Stage, in situ reporter) PMID:30201834
- pdf-1 (Pigment dispersing factor homolog pdf-1): (Nematoda Life Stage, in situ reporter) PMID:33378642; (Nematoda Life Stage, in situ reporter) PMID:23143519
- rig-5 (Ig-like domain-containing protein): (Nematoda Life Stage, in situ reporter) PMID:19341471
- rig-6 (Contactin rig-6): (Nematoda Life Stage, in situ reporter) PMID:19341471
- sox-3 (Transcription factor sox-3): (Nematoda Life Stage, RNA in situ) PMID:26153233
- srh-15 (Serpentine Receptor, class H): (Nematoda Life Stage, in situ reporter) PMID:33378642
- srx-3 (7TM GPCR serpentine receptor class x (Srx) domain-containing protein): (Nematoda Life Stage, in situ reporter) PMID:29293491
- unc-17 (Vesicular acetylcholine transporter unc-17): (Nematoda Life Stage, in situ reporter) PMID:26705699
- unc-42 (Homeobox protein unc-42): (Nematoda Life Stage, in situ reporter) PMID:33378642; (L4 larva Ce, expression assay) PMID:32814896; 2 more
- unc-8 (Degenerin unc-8): (Nematoda Life Stage, in situ reporter) PMID:33378642
- vab-3 (Paired box protein 6 homolog): (L4 larva Ce, in situ reporter) PMID:32814896
- zfh-2 (Zinc Finger and Homeobox;Zinc finger homeobox protein 4;Zinc finger protein): (L4 larva Ce, expression assay) PMID:32814896

Identifier: WBbt:0005003
Parent terms: is a lateral ganglion left neuron; is a SAA; is a head neuron
